Set: regulation of early endosome to late endosome transport (GO:2000641)
Species: Caenorhabditis elegans
Database: WormEnrichr library GO Biological Process GeneRIF
Set type: genes linked to the term through PubMed papers that mention both

Genes (12):
nhx-2, pbo-1, rab-11.1, rei-1, sec-22, sid-5, sma-10, sma-6, sorf-1, sorf-2, tbc-2, tbc-8
